Organism: Homo sapiens
Source: Harmonizome dataset GeneRIF Biological Term Annotations
Set type: biological term
Association: gene-biological term associations from literature-supported statements describing functions of genes
Measurement: association by literature curation

Genes (7):
DMP1, ENPP1, FGF23, PHEX, SLC34A3, SOST, VDR

Gene set: hypophosphatemic
